PMC5955399-oncotarget-09-23274-s008.xlsx-up In 0Bv0A-Formation Of A Pool Of Free 40S Subunits Pathway P 2 8E-18
Homo sapiens, Enrichr library Rummagene signatures

Study: PMC5955399
Set type: gene sets mined from supplementary tables of open-access papers
Resource: https://rummagene.com/

Labelled up (19):
RPL39, RPS12, RPL32, FAU, RPS28, RPL31, RPS27A, RPL19, RPS10, RPL9, RPL30, RPL24, RPLP1, RPL27, RPS29, EIF3K, RPS13, RPL38, RPL28
